# multivesicular body

Organism: Mus musculus
Source: Gene Ontology annotations
Aspect: cellular component
Evidence codes: IBA biological aspect of ancestor; IDA direct assay; IEA electronic annotation; ISO sequence orthology; ISS sequence or structural similarity

A type of endosome in which regions of the limiting endosomal membrane invaginate to form internal vesicles; membrane proteins that enter the internal vesicles are sequestered from the cytoplasm.

Genes annotated directly (19):
- Sftpb (surfactant associated protein B): is active in, IBA | located in, ISO
- Prkar1a (protein kinase, cAMP dependent regulatory, type I, alpha): located in, IDA PMID:21502359; IEA
- H2-Ab1 (histocompatibility 2, class II antigen A, beta 1): located in, IDA PMID:11854359
- Zp2 (zona pellucida glycoprotein 2): located in, IDA PMID:17047254
- Lamp1 (lysosomal-associated membrane protein 1): located in, IDA PMID:11854359; ISO; IEA
- Steap3 (STEAP family member 3): located in, ISO PMID:15319436
- Ighg2a (immunoglobulin heavy constant gamma 2A): located in, IDA PMID:11854359
- Sftpa1 (surfactant associated protein A1): is active in, IBA | located in, ISO
- Sftpd (surfactant associated protein D): is active in, IBA | located in, ISO
- H2-DMb2 (histocompatibility 2, class II, locus Mb2): located in, IDA (part of B cell) PMID:11854359
- H2-DMa (histocompatibility 2, class II, locus DMa): located in, IDA (part of B cell) PMID:11854359
- Cd74 (CD74 antigen (invariant polypeptide of major histocompatibility complex, class II antigen-associated)): located in, IDA PMID:11854359
- Prkar1b (protein kinase, cAMP dependent regulatory, type I beta): located in, IDA PMID:21502359; IEA
- Crhbp (corticotropin releasing hormone binding protein): located in, ISS; ISO
- Tpt1 (tumor protein, translationally-controlled 1): located in, ISO PMID:15319436
- Arap1 (ArfGAP with RhoGAP domain, ankyrin repeat and PH domain 1): located in, ISS; IEA; ISO
- Ecpas (Ecm29 proteasome adaptor and scaffold): located in, ISS; IEA; ISO
- Sorl1 (sortilin-related receptor, LDLR class A repeats-containing): located in, ISS; ISO; IEA
- Cd79a (CD79A antigen (immunoglobulin-associated alpha)): located in, IDA PMID:11854359

Genes annotated directly: located in, ISO; IEA (4):
Acp3, Cst3, Slc17a8, Slc2a4

Genes annotated directly: located in, ISO (11):
BC051665, Bst2, Crhr1, Cts3, Cts8, Ctsj, Ctsl, Ctsm, Gja1, Sftpc, Sis

Genes annotated directly: located in, IEA (5):
Gfra1, Cd63, Pmel, Nedd4l, Apoe

Genes annotated directly: located in, IEA; ISO (5):
Atp13a2, Bace1, Cst7, Lrat, Rab11a

Genes annotated directly: is active in, IBA (14):
- Chmp1a (charged multivesicular body protein 1A)
- Chmp1b (charged multivesicular body protein 1B)
- Chmp1b2 (charged multivesicular body protein 1B2)
- Chmp2a (charged multivesicular body protein 2A)
- Chmp2b (charged multivesicular body protein 2B)
- Chmp3 (charged multivesicular body protein 3)
- Chmp4b (charged multivesicular body protein 4B)
- Chmp4c (charged multivesicular body protein 4C)
- Chmp5 (charged multivesicular body protein 5)
- Chmp6 (charged multivesicular body protein 6)
- Chmp7 (charged multivesicular body protein 7)
- Mbl1 (mannose-binding lectin (protein A) 1)
- Mbl2 (mannose-binding lectin (protein C) 2)
- Vta1 (vesicle (multivesicular body) trafficking 1)

Further genes annotated to more specific terms (16):
Bloc1s6 Abca3 Laptm4b Nsg2 Rab27b Nsg1 Abcb6 Gimap5 Tmem9 Rab27a Lrrk2 Ndfip2 Egfr Hgs Cd300lg Slc9a8

Identifier: GO:0005771
Synonyms: multivesicular endosome; MVB; MVE
Parent terms: is a late endosome
Child terms with annotated genes: multivesicular body membrane (27); multivesicular body, internal vesicle (7)
